Organism: Mus musculus
Source: Mouse Genome Informatics, Mammalian Phenotype annotations of single-gene genotypes

Genes whose perturbation gives this phenotype (9):
- Acp2 (acid phosphatase 2, lysosomal): Acp2<nax>/Acp2<nax> PMID:15503243
- ba (bare): ba/ba
- Bcat2 (branched chain aminotransferase 2, mitochondrial): Bcat2<m1Ytc>/Bcat2<m1Ytc> PMID:14755340
- dny: dny/dny PMID:7544943
- Gsdma3 (gasdermin A3): Gsdma3<Ae>/Gsdma3<+> PMID:20977888
- Ppp1r13l (protein phosphatase 1, regulatory subunit 13 like): Ppp1r13l<wa3>/Ppp1r13l<wa3> PMID:15661756
- Sgk3 (serum/glucocorticoid regulated kinase 3): Sgk3<fz-ica>/Sgk3<fz-ica> PMID:16026577; Sgk3<tm1Okad>/Sgk3<tm1Okad> PMID:16103225
- Sha (shaven): Sha/Sha
- Tgm3 (transglutaminase 3, E polypeptide): Tgm3<we>/Tgm3<we>

Phenotype: thin hair shaft
the average diameter of coat hair is less than the average diameter of hair from normal individuals
Identifier: MP:0009351
Parent terms: is a abnormal hair shaft morphology
